Organism: Mus musculus
Source: miEAA, NPInter mature

microRNAs (14):
- mmu-miR-144-3p
- mmu-miR-145a-3p
- mmu-miR-155-5p
- mmu-miR-16-1-3p
- mmu-miR-21a-3p
- mmu-miR-27a-3p
- mmu-miR-291a-3p
- mmu-miR-294-3p
- mmu-miR-295-3p
- mmu-miR-302a-3p
- mmu-miR-302b-3p
- mmu-miR-302d-3p
- mmu-miR-467b-3p
- mmu-miR-9-3p

microRNA set: Agps
